Organism: Homo sapiens
Source: ChEA3 tissue library, upper GI
Content: genes co-expressed with the factor in samples of this tissue

Co-expressed genes (300):
NEK2P4, SLC9A3P2, GJA3, HOXD11, SSTR5, RP11-989E6.13, HMX1, XRCC6P2, AL021546.6, ULBP3, POTEF, TEX19, TLX1, KRT9, HOXD13, SCD, PAX7, COL17A1, EGFR, YWHAZP2, RP11-262H14.5, RP11-146E13.5, ANXA2P1, CCT6A, HNRNPA3P12,
TIGD3, GEMIN8P4, CCT5, IQCJ-SCHIP1, ALX4, TSSK6, RP5-961K14.1, HOXD12, FOXM1, SLC25A5P5, FAM53A, C1QL4, EIF5A, YBX1P2, RP11-244F12.1, SSU72L2, PKM, MYBL2, SRP9P1, LHX3, YWHAG, CCT5P2, CDC25B, MTX1LP, SSU72L5,
SNRPFP1, DUSP5P1, HOXC10, HOXC13, KRT8P14, ABHD17AP4, PSPHP1, CDH3, RP11-603B24.2, FSCN1, ALG1L6P, SUMF2, HNRNPA1P8, VOPP1, FIBCD1, VAV2, NECAB2, RP11-61N20.3, ACTBP1, UBQLN4P1, GAPDHP38, KLK14, PDIA3, RP11-540B6.2, SCDP1,
KRT74, PFN1, GAPDHP58, SLC7A5, PADI3, AHCY, TSSK5P, RP11-500M8.7, RP11-5P18.10, XRCC6P5, PLK1, EEF1A1P16, YBX1, PRPS1P2, RANP6, GAPDHP65, SLC3A2, EIF4H, CHCHD2P8, ACTL8, PPIAP9, SAPCD2, AJUBA, HNRNPA3P10, KRT8P13,
RANP1, EN1, KCNJ5-AS1, YWHAZP4, CHCHD2, HDGF, PRNP, RANGAP1, MCM7, CTD-2033A16.2, RP11-447H19.1, WNT3A, IRAK1, PSME2P2, RP11-571M6.15, ITGA6, HSPE1P3, RP4-641G12.4, GAPDHP69, EIF4A1P7, WNT7B, CSE1L, KRT8P48, EMX1, CRYBB2,
XRCC6, LMNB1, FAM201B, RP11-630I5.1, ARTN, HNRNPA1P26, HMGA1P1, GOT2, HOXC9, AC018641.7, HSPD1P5, MYOF, ESPNL, KRT8P18, SETP14, POLD2P1, NRG1, KPNA2, NSUN2, CAV1, INHA, PKMP5, HMGA1P8, CHCHD2P2, ACTG1P11,
ACTG1P2, DEFB126, POTEKP, RP11-216L13.21, KLK6, ACTBP2, FASN, MTSS2, G6PD, RPL7AP58, AC097711.1, NUP210, KLK9, HSPD1, POM121, RP11-815J4.7, FERMT1, CCDC187, UCN2, EIF4A1P10, HSPE1-MOB4, EIF5AP4, PXN, SENP3-EIF4A1, SH2D2A,
TUBB2BP1, ACTG1P15, HTR6, OXCT2, SPANXC, ZNF572, MSN, RPSAP76, OAS3, RP11-274B21.4, LPCAT1, OR7C2, NUCLEOLIN, HK2P1, CTD-2313D3.1, TPX2, TVP23C-CDRT4, ANLN, OR2AG2, CCT3, RP11-343C2.11, EIF3B, ELF4, DARS2, KRT8P7,
HNRNPA1P28, AC078899.1, RPL4P1, KRT18P28, AC005336.4, GPC1, ANXA2P3, PKDREJ, BNC1, GTF2IP5, CEP55, NOLC1, HNRNPKP1, SNX5P1, NCAPD2, TUBB4B, ISG15, BNIP3P11, ARF3, TPI1P2, CTC-308K20.3, CS, HNRNPA3P1, MMP14, HNRNPA1P59,
NUP188, TIMCCP1, RPN2, KCNH4, SLC25A5, AC090945.1, SHMT2, PSPH, ANKRD63, RP3-323B6.1, RFWD3, PCNPP1, CAPN1, IRX2-DT, ANXA8, TPD52L2, GAPDHP21, ITGB4, VSTM5, SLC7A8, GOLGA8K, EEF1A1P26, ACTG1P19, ZNF488, ALPP,
PPP1R26, SPANXA1, SPANXA2, LY6E, GARS1, HOXD9, SNRPB, RPS2P5, RBMXP2, GAPDH, RP11-565P22.6, WNT10A, KRT8P5, H2BW1, RP11-390G14.1, RP11-458F8.1, LAMA5, RP11-550F7.1, LDHA, ST13P4, PSAT1, TAS2R38, GAPDHP29, RP11-293I14.2, KRT8P8,
RP4-734P14.4, RPL13P, SUPT16H, RP11-69M1.3, KRT17P3, ACTG1P24, RCC2, UNC13D, LMNA, LGALS3BP, NOP2, ADRA1B, ST13P13, RPL9P29, RP11-9L18.2, CGB5, RPL8, TPM3, YWHAZ, SPR, CTC-512J14.7, MARS1, GART, NONO, MCM4

Transcription factor: VAX2 (ventral anterior homeobox 2)
